GO term: regulation of receptor localization to synapse
Species: Mus musculus
Database: Gene Ontology annotations
Description: Any process that modulates the frequency, rate or extent of receptor localization to synapse.
Identifier: GO:1902683
Synonyms: regulation of receptor localisation to synapse
Parent terms: is a regulation of localization
Regulates: regulates receptor localization to synapse
Child terms with annotated genes: regulation of neurotransmitter receptor localization to postsynaptic specialization membrane (29); regulation of exocytic insertion of neurotransmitter receptor to postsynaptic membrane (2); regulation of neurotransmitter receptor transport, endosome to postsynaptic membrane (2); regulation of postsynaptic neurotransmitter receptor diffusion trapping (5); negative regulation of receptor localization to synapse (1); positive regulation of receptor localization to synapse (4)
Aspect: biological process
Evidence codes: IMP mutant phenotype

Genes annotated directly (1):
- Nptn (neuroplastin): acts upstream of or within, IMP (regulates receptor localization to synapse) PMID:24554721

Further genes annotated to more specific terms (43):
Adam10 Arhgap44 Cacna2d2 Camk2a Cnih2 Cplx1 Dag1 Dbn1 Epb41l1 Epb41l3 Exoc4 Gabarap Ghsr Gpc4 Gpc6 Gripap1 Gsk3b Hras Iqsec2 Itgb1 Itgb3 Kalrn Kif2c Magi2 Map2k1
Mmp9 Nbea Neto1 Neto2 Ogt Olfm1 Prkcz Rap1a Rapgef4 Rdx Stx7 Tmem108 Tnik Traf6 Tyrobp Vps26b Zdhhc2 Zdhhc3
